straub tail
Mus musculus, Mouse Genome Informatics, Mammalian Phenotype annotations of single-gene genotypes

condition in which an animal carries its tail in an erect (vertical or nearly vertical) position; often seen upon opioid and other drug treatment

Identifier: MP:0003382
Parent terms: is a abnormal tail movements

Genes whose perturbation gives this phenotype (3):
- Psap (prosaposin): Psap<tm1Ggb>/Psap<tm1Ggb> PMID:17353235
- Myo7a (myosin VIIA): Myo7a<sh1-13J>/Myo7a<sh1-13J>
- Ndufs4 (NADH:ubiquinone oxidoreductase core subunit S4): Ndufs4<tm1.1Rpa>/Ndufs4<tm1.1Rpa> PMID:20534480
